GO term: CORVET complex
Species: Rattus norvegicus
Database: Gene Ontology annotations
Description: A multimeric protein complex that acts as an endosomal tethering complex (CORVET = class C core vacuole/endosome tethering) by cooperating with Rab GTPases to capture endosomal vesicles and trap them prior to the action of SNAREs; the complex is involved in endo-lysosomal biogenesis and required for transport between endosome and vacuole. The Saccharomyces cerevisiae complex contains Vps8p, Vps3p, Pep5p, Vps16p, Pep3p, and Vps33p.
Identifier: GO:0033263
Parent terms: is a vesicle tethering complex; part of endosome
Aspect: cellular component
Evidence codes: IBA biological aspect of ancestor; IEA electronic annotation; ISO sequence orthology

Genes annotated directly (3):
- Vps16 (VPS16 core subunit of CORVET and HOPS complexes): part of, ISO
- Vps33a (VPS33A core subunit of CORVET and HOPS complexes): part of, IBA; ISO
- Vps33b (VPS33B, late endosome and lysosome associated): part of, IBA

Genes annotated directly: part of, IEA; ISO (4):
Vps18, Vps11, Vps8, Tgfbrap1
